Organism: Homo sapiens
Source: Enrichr library Rare Diseases AutoRIF Gene Lists
Set type: genes associated with a disease
Resource: https://amp.pharm.mssm.edu/geneshot/

Genes (199):
ABCB1, ABO, ABR, ACE, ADO, AGA, AJUBA, ALAD, ALB, ANG, APOD, ARC, ARSI, ASL, ATM, ATR, BAD, BID, BOC, C2, C3, C5, C6, CA2, CA3,
CAD, CASP3, CAST, CCL11, CCL13, CCL15, CCL17, CCL2, CCL20, CCL22, CCL23, CCL24, CCL27, CCL3, CCL4, CCL5, CCL7, CCR1, CD14, CD19, CD27, CD28, CD38, CD4, CD40,
CD48, CD68, CD69, CD80, CD86, CD9, CGA, CHAD, CIC, CLPP, COIL, CR1, CRP, CSF3R, CTAGE1, CTLA4, CTRL, CXCL1, CXCL10, CXCL12, CXCL13, CXCL2, CXCL8, CXCL9, CXCR2,
CXCR4, CYP3A4, CYP3A5, DDT, DENND2B, DR1, DST, ECD, EGF, EPO, EPX, ERG, F12, F2, F3, FAU, FOXP3, FRY, FXR1, GALE, GAN, GAPDH, GATA3, GLA, GPI,
GSTP1, HIRA, HLA-A, HLA-B, HLA-C, HLA-DPA1, HLA-DPB1, HLA-DQA1, HLA-DQB1, HLA-DRA, HLA-DRB1, HLCS, ICAM1, ICOS, IGF1R, IL10, IL13, IL17A, IL17C, IL18, INHA, ITCH, IVD, KARS1, KCNMA1,
KIR2DL1, KIR3DL1, KIT, KY, LAT, LEPR, LMOD1, LYVE1, MAK, MAL, MALL, MAPDA, MARS1, MBP, MCAM, MFF, MIF, MIP, MPG, MPI, MPL, MPO, MYD88, NEB, NPPB,
NRAS, PALM, PAM, PDF, PDGFRA, PGD, PIP, PIR, POLE, POLK, POMC, POR, PSD, PTS, RBP1, RHO, RIDA, RO60, RPE, RRH, SACS, SAG, SHBG, SIRT1, SIRT2,
SIRT5, SP1, SP2, SPINT2, SPR, SPX, SRI, STAT6, STH, TANK, TF, TGFB1, TIRAP, TLE5, TLR2, TLR3, TLR4, TLR6, TLR9, TNF, TNFRSF18, TNFSF18, TPM3, VWF

Gene set: Onchocerciasis
